Infralimbic area
Mus musculus, Enrichr library Allen Brain Atlas

Set type: genes expressed above or below the brain average in a brain structure
Resource: http://www.brain-map.org/

Up-regulated or higher (301):
Abcb11, Adamts13, Adck5, Adgrf1, Aipl1, Akap7, Aldh3a1, Aldob, Ambp, Ankrd1, Ankrd17, Ap1m2, Aqp8, Arhgap25, Arhgap42, Asb12, Astl, Atl1, Bak1, Bard1, Bbs1, Bivm, Bmp2k, Bmp3, Bpifa2,
Bst1, C18ORF21, C1d, C1ORF52, C1qtnf6, C3ORF67, C4ORF17, C5ORF45, C9ORF116, C9ORF43, Calcrl, Capsl, Ccl5, Ccnyl1, Cdh16, Cdk13, Cdkn2a, Ceacam20, Cercam, Chac1, Chek1, Chmp6, Chrna2, Chsy3, Cldn7,
Cldn9, Clec4a2, Clec7a, Col12a1, Cox15, Cpsf4l, Crabp1, Creg2, Csn3, Cst6, Cxadr, Cxcl12, Dcst1, Ddr2, Dedd, Cr2, Dnajc13, Dnajc19, Dnajc5g, Dnmt3l, Doc2a, Dpp4, Dpys, Dsg1a, Dut,
Dyrk1a, Dytn, E4f1, Endog, Entpd8, Epcam, Ephb6, Eri1, Ets2, Fbxl7, Fcer1g, Fer1l5, Figla, Fscn2, Fxyd5, Fzd10, Fzd6, Gabpa, Gabrr1, Gabrr2, Gadd45g, Gata1, Gdf5, Gdpd4, Gemin6,
Ghrl, Gjb4, Gk2, Golga4, Gpat3, Gpr141, Gpr65, Gprc5a, Gprc6a, Grk5, Guf1, Helt, Higd1c, Hivep1, HLA-A, Hoxb4, Hoxc9, Hrh1, Hspg2, Ift54, Igbp1, Igsf1, Igsf21, Ikzf4, Il36a,
Ipo5, Iqck, Irak1bp1, Kank1, Kank3, Kcnb2, Kcng2, Kcnh6, Kcnk4, KIAA0040, KIF4A, Klhl32, Krt17, Lipt1, LOC100505767, Lrrc19, Ly9, Lyzl1, Magohb, Mamstr, Man2b2, Marchf1, Mbd4, Mbip, Mctp1,
Med11, Mefv, Mmp21, Mov10l1, Mrgprd, Mtx2, Myl4, Myo3a, Myot, Nat8b-ps, Nbeal2, Ncapg2, Nccrp1, Nedd1, Neil2, Neurog2, Nhlh1, Nhlrc3, Nhp2, Npc1l1, Nr1h4, Nubpl, Nudt15, Nudt16, Nup205,
Nup210l, Oip5, Or10a2, Or4k5, Or51d1, Or52b2, Or52l1, OR7C1, OR8H1, P2ry14, Pcdha2, Pcsk5, Pemt, Pglyrp3, Pla2g4c, Pld4, Plpp5, Plpp7, Ccn3, Pm20d2, Pnma5, Pnpla5, Pnrc1, Polr1h, Pot1a,
Ppp1r35, Ppp1r3b, Ppp3r2, Ppp6c, Prdm1, Prdm6, Prf1, Prom1, Prpsap1, Prr15l, Prss45, Psma8, Psmb6, Ptpn1, Ptprh, Pum1, R3hdml, Rab22a, Rab44, Rab8b, Rapsn, Rasl12, Rbm45, Rdh12, Rhoh,
Ripk4, Rorc, Rpl7l1, S100a4, S100a6, Scn3a, Sec61b, Sema4d, Sephs1, Serpina12, Sfrp4, Sh2d6, Shmt2, Sirpb1a, Slc12a1, Slc13a2, Slc15a4, Slc1a7, Slc22a2, Slc25a47, Slc49a4, Slc7a7, SLCO1A2, Smpx, Sox17,
Sox6, Srd5a2, St6gal2, Sun3, Svop, Sycp3, Tarbp2, TAS2R10, Tbc1d14, Tbk1, Tceanc, Tdrd6, Tecrl, Tekt3, Tex9, Tfap2e, Tfpi2, Tfr2, Ticam1, Tmem240, Tmem40, Tmem54, Tmem63c, Tmem64, Tmprss15,
Tox, Tpo, Trim21, Trp53, Trpm1, Tshr, Tulp3, Ugt2a1, Usp37, Uxt, Vac14, Vgll2, Wdr25, Wdr27, Wdr45, Wif1, Wipi2, Xirp1, Ydjc, Yy1, Zfp2, Zfp786, Zfyve21, Zkscan14, Zmynd15,
ZNF839

Down-regulated or lower (300):
Abat, Abhd3, Adap2, Adgre5, Adgrg3, Adipor2, Adpgk, Adprhl1, Afp, Aga, Agmat, Agtr2, Ak8, Ampd2, Angptl1, Antxr1, Ap4b1, Apeh, Arhgap9, As3mt, Aspa, Tat, Atp13a4, B3galt5, Baz2b,
Birc7, Blmh, Btd, C11ORF54, C12ORF66, C14ORF37, C17ORF50, C1ORF194, C2cd2, C6ORF211, C8b, Cachd1, Cad, Calml4, Cpb1, Card9, Ccdc127, Ccdc137, CCDC169-SOHLH2, Ccdc54, Ccdc63, Cct8, Cd40, Cdh22, Cdkn2d,
Cep350, Cfap57, Ciao1, Cited1, Clca1, Clcnka, Clic6, Cmtm7, Cog8, Col11a1, Cox6b2, Crip3, Crot, Csrp3, Ctsk, Cubn, Cyp26a1, Cyp26b1, Cysltr1, Cytl1, Dbx1, Ddx60, Dennd1b, Dhrs3, Dmc1,
Dnaaf19, Dpf2, Dpm3, Dpy19l4, Dram2, Dtx3l, Ears2, Eci2, Efcab9, Eif4ebp2, Elovl1, Elovl5, Emb, Entpd3, Epha1, Ephb4, Ephx3, Etfrf1, Exosc3, Exosc4, Fam3b, Fam89b, Fbn2, Fbxo5, Fbxw8,
Fhdc1, Fnta, Fntb, Foxd3, Frrs1, Fsd2, Fshb, Fzd9, G0s2, Galm, Galr1, Gbp7, Gcnt3, Gdf9, Gfi1b, Gfra4, Gosr1, Gpam, Gpc5, Gpld1, Gpr18, Gpsm3, Greb1, Grhpr, Grin2d,
Gsta3, Guca1b, Gucy2f, Hcn2, Ppox, Heca, Hes7, Hgsnat, Hmg20b, Hmx3, Hnf1b, Htra2, Ifng, Igf2bp3, Ikzf2, Il33, Il6st, Impg1, Isoc1, Itgae, Itpkb, Jpt2, Kank2, Kazald1, Kcnj10,
KIAA1522, Kif26b, Krt18, Krt27, Lama1, Lamb2, Lamtor2, Lax1, Ldoc1, Lias, Limk1, LOC100130301, LOC100652824, Lox, Lrguk, Ltbp3, Ly75, Macrod1, Map3k15, Map3k6, Gckr, Marchf2, Mastl, Mcat, Mcc,
Mcts1, Med6, Megf11, Mex3a, Mrps35, Msl1, Msn, Mtf1, Mtus1, N4bp2, Nat1, Nexn, Nfkbib, Nfkbie, Nipsnap3a, Nkapl, Nuak2, Nudt12, Nup37, Nup43, Nxn, Ofd1, OR1S1, OR51T1, Orc3,
Oxnad1, P2ry1, Pakap, Patl2, Pdk3, Pfas, Ggt1, Pgm3, Pirb, Plscr5, Pno1, Pnpla7, Pomc, Pou2af1, Ppcs, Ppfibp2, Ppp1r14d, Prodh2, Prr15, Prss41, Prss42, Pskh1, Ptafr, Ptprcap, Qprt,
Rabep2, Rabl2, Rbms3, Rbpms2, Rcan3, Rgs1, Rgs17, Rhbdf2, Rhod, Rassf4, Rspo4, Rwdd4a, Scx, Sdsl, Sec16b, Sigmar1, Slc16a14, Slc16a6, Slc17a6, Slc22a5, Slc27a2, Slc29a1, Slc2a5, Slc39a8, Slc43a1,
Slc4a2, Slc6a9, Slc7a13, Slco4a1, Smo, Smpdl3b, Sncg, Snx31, Sox21, Spag4, Spag6, Sparc, Spink5, Spz1, St8sia6, Stard10, Stard9, Stat1, Tbrg4, Tekt4, Tex101, Tgif1, Thg1l, Tie1, Tmem154,
Tmprss4, Tmt1b, Trim28, Trim29, Tsfm, Ttc34, Ttll3, Ube2f, Ube2i, Ube2r2, Vamp1, Vsig8, Washc4, Wnt1, Wrn, Yipf2, Zcwpw2, Zdhhc20, Zfp423, Zfp512, Zfp521, Zfp609, Zfp92, ZNF35, Znhit6
